Organism: Rattus norvegicus
Source: Gene Ontology annotations
Aspect: molecular function
Evidence codes: IBA biological aspect of ancestor; IEA electronic annotation; IMP mutant phenotype; ISO sequence orthology; ISS sequence or structural similarity

Genes annotated directly (12):
- Dmbt1 (deleted in malignant brain tumors 1): enables, IBA; ISO
- Cd36 (CD36 molecule): enables, IMP (has input ComplexPortal:CPX-1134; occurs in microglial cell; part of amyloid-beta clearance by cellular catabolic process; has input ComplexPortal:CPX-1070; occurs in microglial cell) PMID:18941241; IBA; ISO
- Megf6 (multiple EGF-like-domains 6): enables, IEA; IBA
- Stab1 (stabilin 1): enables, IEA; ISO
- Megf10 (multiple EGF-like domains 10): enables, IBA; IEA; ISO
- Ssc5d: enables, IBA; IEA; ISO
- Ackr3: enables, ISS; IEA; ISO
- LOC134486712 (platelet glycoprotein 4-like): enables, IMP (has input ComplexPortal:CPX-1134; occurs in microglial cell; part of amyloid-beta clearance by cellular catabolic process; has input ComplexPortal:CPX-1070; occurs in microglial cell) PMID:18941241; IBA; ISO
- Msr1: enables, IEA; IBA
- Stab2 (stabilin 2): enables, ISO
- Colec12 (collectin sub-family member 12): enables, ISO
- Cd36l1 (CD36 molecule like 1): enables, IMP (has input ComplexPortal:CPX-1134; occurs in microglial cell; part of amyloid-beta clearance by cellular catabolic process; has input ComplexPortal:CPX-1070; occurs in microglial cell) PMID:18941241; IBA; ISO

Genes annotated directly: enables, IEA; IBA; ISO (4):
Cxcl16, Scarb2, Scarf1, Scarf2

Genes annotated directly: enables, IBA (7):
Cd163 Cd6 Dmbt1l1 Scara5 Scarb1 Scart1 Ssc4d

Genes annotated directly: enables, IEA (6):
Ackr4, Endou, Enpp1, Enpp2, Prg4, Vtn

GO term: scavenger receptor activity
Combining with any modified low-density lipoprotein (LDL) or other polyanionic ligand and delivering the ligand into the cell via endocytosis. Ligands include acetylated and oxidized LDL, Gram-positive and Gram-negative bacteria, apoptotic cells, amyloid-beta fibrils, and advanced glycation end products (AGEs).
Identifier: GO:0005044
Parent terms: is a cargo receptor activity
